Compound: BEGACESTAT
Species: Homo sapiens
Database: Probes & Drugs

Targets (6):
- APH1A (aph-1A gamma-secretase subunit): inhibitor; biochemical pActivity 7.94; cellular pActivity 7.82; drug target
- APH1B (aph-1B gamma-secretase subunit): inhibitor; biochemical pActivity 7.94; cellular pActivity 7.82; drug target
- NCSTN (nicastrin): inhibitor; biochemical pActivity 7.94; cellular pActivity 7.82; drug target
- PSEN1 (presenilin 1): inhibitor, modulator; biochemical pActivity 7.83
- PSEN2 (presenilin 2): inhibitor; biochemical pActivity 7.94; cellular pActivity 7.82; drug target
- PSENEN (presenilin enhancer, gamma-secretase subunit): inhibitor; biochemical pActivity 7.94; cellular pActivity 7.82; drug target
